# histone acetyltransferase complex (GO:0000123)

Organism: Rattus norvegicus
Source: miEAA, GO Annotations indirect mature

microRNAs (2):
- rno-miR-25-3p
- rno-miR-290
